Organism: Homo sapiens
Source: ENCORI (starBase), predicted sites supported by Argonaute CLIP-seq

Targets (111):
- AC073508.2
- ACTR1A (actin related protein 1A)
- ADIPOR2 (adiponectin receptor 2)
- AGFG2 (ArfGAP with FG repeats 2)
- ANXA11 (annexin A11)
- ARHGAP35 (Rho GTPase activating protein 35)
- ATXN1L (ataxin 1 like)
- ATXN7L3 (ataxin 7 like 3)
- ATXN7L3B (ataxin 7 like 3B)
- BNC2 (basonuclin zinc finger protein 2)
- BRWD1 (bromodomain and WD repeat domain containing 1)
- CDC42BPA (CDC42 binding protein kinase alpha)
- CDC42EP1 (CDC42 effector protein 1)
- CDIPT (CDP-diacylglycerol--inositol 3-phosphatidyltransferase)
- CDKN1A (cyclin dependent kinase inhibitor 1A)
- CFLAR (CASP8 and FADD like apoptosis regulator)
- CMTM4 (CKLF like MARVEL transmembrane domain containing 4)
- CREB1 (cAMP responsive element binding protein 1)
- CSNK2A1 (casein kinase 2 alpha 1)
- CTDNEP1 (CTD nuclear envelope phosphatase 1)
- DCAF7 (DDB1 and CUL4 associated factor 7)
- DCHS1 (dachsous cadherin-related 1)
- DHCR24 (24-dehydrocholesterol reductase)
- DMAC2 (distal membrane arm assembly component 2)
- DMWD (DM1 locus, WD repeat containing)
- DPH1 (diphthamide biosynthesis 1)
- DPYSL3 (dihydropyrimidinase like 3)
- DVL3 (dishevelled segment polarity protein 3)
- EMC10 (ER membrane protein complex subunit 10)
- ETNK1 (ethanolamine kinase 1)
- FAM199X (family with sequence similarity 199, X-linked)
- FKBP4 (FKBP prolyl isomerase 4)
- GINS4 (GINS complex subunit 4)
- H6PD (hexose-6-phosphate dehydrogenase/glucose 1-dehydrogenase)
- HOXB6 (homeobox B6)
- KCNJ11 (potassium inwardly rectifying channel subfamily J member 11)
- KDSR (3-ketodihydrosphingosine reductase)
- LAMTOR1 (late endosomal/lysosomal adaptor, MAPK and MTOR activator 1)
- LRCH4 (leucine rich repeats and calponin homology domain containing 4)
- LRRC7 (leucine rich repeat containing 7)
- LYSMD1 (LysM domain containing 1)
- LZTS3 (leucine zipper tumor suppressor family member 3)
- MAP7D1 (MAP7 domain containing 1)
- MAX (MYC associated transcriptional regulator X)
- MBD6 (methyl-CpG binding domain protein 6)
- MIDEAS (mitotic deacetylase associated SANT domain protein)
- MSI2 (musashi RNA binding protein 2)
- MYL6 (myosin light chain 6)
- NPEPPS (aminopeptidase puromycin sensitive)
- OGT (O-linked N-acetylglucosamine (GlcNAc) transferase)
- ONECUT2 (one cut homeobox 2)
- OSBP (oxysterol binding protein)
- OVCA2 (OVCA2 serine hydrolase domain containing)
- P2RY11 (purinergic receptor P2Y11)
- PACS1 (phosphofurin acidic cluster sorting protein 1)
- PAK4 (p21 (RAC1) activated kinase 4)
- PDE10A (phosphodiesterase 10A)
- PDE7A (phosphodiesterase 7A)
- PEA15 (proliferation and apoptosis adaptor protein 15)
- PEG10 (paternally expressed 10)
- PEX26 (peroxisomal biogenesis factor 26)
- PFN2 (profilin 2)
- PHAF1 (phagophore assembly factor 1)
- PLCD3 (phospholipase C delta 3)
- PLEC (plectin)
- PLXNC1 (plexin C1)
- PPAN-P2RY11 (PPAN-P2RY11 readthrough)
- PRUNE1 (prune exopolyphosphatase 1)
- PTEN (phosphatase and tensin homolog)
- PTMS (parathymosin)
- RAB8B (RAB8B, member RAS oncogene family)
- RACGAP1 (Rac GTPase activating protein 1)
- RAD9A (RAD9 checkpoint clamp component A)
- RMND5B (required for meiotic nuclear division 5 homolog B)
- RRM2 (ribonucleotide reductase regulatory subunit M2)
- S100A16 (S100 calcium binding protein A16)
- SERTAD3 (SERTA domain containing 3)
- SGPL1 (sphingosine-1-phosphate lyase 1)
- SLC16A2 (solute carrier family 16 member 2)
- SLC35F2 (solute carrier family 35 member F2)
- SLC38A1 (solute carrier family 38 member 1)
- SMARCE1 (SWI/SNF related BAF chromatin remodeling complex subunit E1)
- SMG1 (SMG1 nonsense mediated mRNA decay associated PI3K related kinase)
- SORBS1 (sorbin and SH3 domain containing 1)
- SOX5 (SRY-box transcription factor 5)
- SPTBN2 (spectrin beta, non-erythrocytic 2)
- SRSF3 (serine and arginine rich splicing factor 3)
- STMP1 (short transmembrane mitochondrial protein 1)
- TAB1 (TGF-beta activated kinase 1 (MAP3K7) binding protein 1)
- TAOK1 (TAO kinase 1)
- TEX261 (testis expressed 261)
- TFRC (transferrin receptor)
- THRB (thyroid hormone receptor beta)
- TIMM13 (translocase of inner mitochondrial membrane 13)
- TMEM33 (transmembrane protein 33)
- TMUB2 (transmembrane and ubiquitin like domain containing 2)
- TNPO2 (transportin 2)
- TRIM8 (tripartite motif containing 8)
- TRMU (tRNA mitochondrial 2-thiouridylase)
- TSTD2 (thiosulfate sulfurtransferase like domain containing 2)
- TTC5 (tetratricopeptide repeat domain 5)
- UBTF (upstream binding transcription factor)
- UNC45A (unc-45 myosin chaperone A)
- VPS36 (vacuolar protein sorting 36 homolog)
- YTHDC1 (YTH N6-methyladenosine RNA binding protein C1)
- YWHAB (tyrosine 3-monooxygenase/tryptophan 5-monooxygenase activation protein beta)
- YWHAG (tyrosine 3-monooxygenase/tryptophan 5-monooxygenase activation protein gamma)
- ZBTB20 (zinc finger and BTB domain containing 20)
- ZBTB39 (zinc finger and BTB domain containing 39)
- ZFP36L1 (ZFP36 like 1 zinc finger CCCH-type)
- ZNF358 (zinc finger protein 358)

microRNA: hsa-miR-6884-5p
